Organism: Homo sapiens
Source: singleCellBase
Tissue: Skeletal muscle

Markers, PMID 31937892 (3):
- FABP4 (fatty acid binding protein 4)
- VWF (von Willebrand factor)
- IFI27 (interferon alpha inducible protein 27)

Markers, PMID 31937892 (3):
- ACKR1 (atypical chemokine receptor 1 (Duffy blood group))
- PLVAP (plasmalemma vesicle associated protein)
- CCL14 (C-C motif chemokine ligand 14)

Cell type: Endothelial cells, Skeletal muscle
Subtypes: PCV endothelial cells
Papers: Single-cell transcriptional profiles in human skeletal muscle
